Organism: Homo sapiens
Source: Harmonizome dataset CTD Gene-Chemical Interactions
Set type: chemical
Association: gene-chemical associations by manual literature curation
Measurement: association by literature curation

Genes (7):
IL10, IL2, IL4, TNF, IL12B, IFNG, IL12A

Set: Hemagglutinins
Link: http://ctdbase.org/detail.go?type=chem&acc=D006388
